Organism: Homo sapiens
Source: Harmonizome dataset GO Molecular Function Annotations 2015
Set type: molecular function

Genes (14):
CA1, CA11, CA12, CA13, CA14, CA2, CA3, CA4, CA5A, CA5B, CA6, CA7, CA8, CA9

Gene list: carbonate dehydratase activity
Catalysis of the reaction: H2CO3 = CO2 + H2O. (Gene Ontology, GO_0004089)
Link: http://amigo.geneontology.org/amigo/term/GO:0004089
